Organism: Homo sapiens
Source: Probes & Drugs

Targets (6):
- GABRA1 (gamma-aminobutyric acid type A receptor subunit alpha1): biochemical pActivity 4.8
- GABRA2 (gamma-aminobutyric acid type A receptor subunit alpha2): biochemical pActivity 4.8
- GABRA3 (gamma-aminobutyric acid type A receptor subunit alpha3): biochemical pActivity 4.8
- GABRA4 (gamma-aminobutyric acid type A receptor subunit alpha4): biochemical pActivity 4.8
- GABRB1 (gamma-aminobutyric acid type A receptor subunit beta1): biochemical pActivity 4.8
- GABRG2 (gamma-aminobutyric acid type A receptor subunit gamma2): biochemical pActivity 4.8

Compound: PD179188
